# DNA strand elongation involved in DNA replication

Organism: Rattus norvegicus
Source: Gene Ontology annotations
Aspect: biological process
Evidence codes: IBA biological aspect of ancestor; IEA electronic annotation; ISO sequence orthology; ISS sequence or structural similarity

The process in which an existing DNA strand is extended by activities including the addition of nucleotides to the 3' end of the strand, complementary to an existing template, as part of DNA replication.

Genes annotated directly (2):
- Rfc3 (replication factor C subunit 3): involved in, IEA
- Pola1 (DNA polymerase alpha 1, catalytic subunit): involved in, ISS; ISO

Genes annotated directly: involved in, IBA (4):
Mcm3, Mcm4, Pold2, Pold3

Further genes annotated to more specific terms (6):
Pcna, Pole3, Slc25a16, Pole, Lig1, Dna2

Identifier: GO:0006271
Synonyms: DNA replication elongation
Parent terms: is a DNA strand elongation; part of DNA-templated DNA replication
Child terms with annotated genes: leading strand elongation (4); lagging strand elongation (4)
